Organism: Macaca mulatta
Source: Gene Ontology annotations
Aspect: biological process
Evidence codes: IBA biological aspect of ancestor; IEA electronic annotation

Genes annotated directly (1):
- UBE2E1 (ubiquitin conjugating enzyme E2 E1): involved in, IBA

Genes annotated directly: involved in, IBA; IEA (5):
- UBA7 (ubiquitin like modifier activating enzyme 7)
- HERC5 (HECT and RLD domain containing E3 ubiquitin protein ligase 5)
- UBE2E2 (ubiquitin conjugating enzyme E2 E2)
- UBE2L6 (ubiquitin conjugating enzyme E2 L6)
- ISG15 (ISG15 ubiquitin like modifier)

GO term: ISG15-protein conjugation
The covalent addition to a protein of ISG15, a ubiquitin-like protein.
Identifier: GO:0032020
Parent terms: is a protein modification by small protein conjugation
